Kinase: PAK5 (p21 (RAC1) activated kinase 5)
Species: Homo sapiens
Database: PTMsigDB
Category: kinase substrate sites curated by PhosphoSitePlus

Substrates and sites (7):
- AIFM1 (apoptosis inducing factor mitochondria associated 1): T281
- DDX5 (DEAD-box helicase 5): T69
- DNPEP (aspartyl aminopeptidase): S109
- GATA1 (GATA binding protein 1): S161; S187
- PAK5 (p21 (RAC1) activated kinase 5): S573
- SNPH (syntaphilin): S59; S64; S56; T63
- TCF3 (transcription factor 3): S39
